Organism: Caenorhabditis elegans
Source: WormEnrichr library Phenotypes WormBase 2018
Set type: genes associated with a phenotype

Genes (24):
mpk-1, tpa-1, tba-9, mec-17, let-60, tbb-4, arf-5, mps-1, eat-4, tba-6, glr-1, shw-3, mec-12, let-23, glr-2, itr-1, osm-9, R186.13, atat-2, stg-2, lin-45, kvs-1, sol-1, dig-1

Set: nose touch defective WBPhenotype:0001221
